Organism: Candida albicans SC5314
Source: Gene Ontology annotations
Aspect: biological process
Evidence codes: IBA biological aspect of ancestor; IEA electronic annotation; IMP mutant phenotype

Genes annotated directly (11):
- AHR1 (Zn(II)2Cys6 transcription factor AHR1): acts upstream of or within, IMP PMID:22073120
- BCY1 (cAMP-dependent protein kinase regulatory subunit): acts upstream of or within, IEA
- CDC14 (phosphoprotein phosphatase): acts upstream of or within, IMP PMID:16507592
- DSE1 (Dse1p): acts upstream of or within, IMP
- FBP1 (fructose 1,6-bisphosphate 1-phosphatase): acts upstream of or within, IEA
- GAL10 (bifunctional UDP-glucose 4-epimerase/aldose 1-epimerase): acts upstream of or within, IMP PMID:17178245
- HSL1 (protein kinase): acts upstream of or within, IMP PMID:15659158
- MP65 (putative family 17 glucosidase): acts upstream of or within, IMP PMID:17217426
- NDH51 (Ndh51p): acts upstream of or within, IMP PMID:12081465
- SDS24 (Sds24p): acts upstream of or within, IEA | involved in, IBA
- SUR7 (Sur7p): acts upstream of or within, IMP PMID:20433738

Genes annotated directly: involved in, IBA (5):
CAALFM_C305450CA, SAK1, SNF4, CAALFM_C300790WA, REG1

GO term: cellular response to glucose starvation
Any process that results in a change in state or activity of a cell (in terms of movement, secretion, enzyme production, gene expression, etc.) as a result of deprivation of glucose.
Identifier: GO:0042149
Parent terms: is a cellular response to starvation
